# regulation of endothelial cell apoptotic process

Organism: Sus scrofa
Source: Gene Ontology annotations
Aspect: biological process
Evidence codes: IEA electronic annotation

Any process that modulates the frequency, rate or extent of endothelial cell apoptotic process.

Genes annotated directly (2):
- TEK (TEK receptor tyrosine kinase): involved in, IEA
- TNF (tumor necrosis factor): involved in, IEA

Further genes annotated to more specific terms (26):
- THBS1 (thrombospondin 1)
- TNFAIP3 (TNF alpha induced protein 3)
- ICAM1 (intercellular adhesion molecule 1)
- PAK4 (p21 (RAC1) activated kinase 4)
- CD40 (CD40 molecule)
- ECSCR (endothelial cell surface expressed chemotaxis and apoptosis regulator)
- IL4 (interleukin 4)
- IL10 (interleukin 10)
- RGCC (regulator of cell cycle)
- GATA3 (GATA binding protein 3)
- PRKCI (protein kinase C iota)
- FGG (fibrinogen gamma chain)
- PLCG1 (phospholipase C gamma 1)
- TGFB1 (transforming growth factor beta 1)
- IL13 (interleukin 13)
- NFE2L2 (NFE2 like bZIP transcription factor 2)
- KDR (kinase insert domain receptor)
- FASLG (Fas ligand)
- NGFR (nerve growth factor receptor)
- F3 (coagulation factor III, tissue factor)
- SCG2 (secretogranin II)
- TNIP2 (TNFAIP3 interacting protein 2)
- GAS6 (growth arrest specific 6)
- RAMP2 (receptor activity modifying protein 2)
- SERPINE1 (serpin family E member 1)
- CCL2 (chemokine (C-C motif) ligand 2)

Identifier: GO:2000351
Synonyms: regulation of apoptosis of endothelial cells; regulation of endothelial cell programmed cell death by apoptosis; regulation of killing of endothelial cells; regulation of programmed cell death of endothelial cells by apoptosis; regulation of programmed cell death, endothelial cells
Parent terms: is a regulation of apoptotic process
Regulates: regulates endothelial cell apoptotic process
Child terms with annotated genes: negative regulation of endothelial cell apoptotic process (15); positive regulation of endothelial cell apoptotic process (12)
